Organism: Mus musculus
Source: Gene Ontology annotations
Aspect: molecular function
Evidence codes: IDA direct assay; IEA electronic annotation; ISO sequence orthology

Genes annotated directly (2):
- Snrpb (small nuclear ribonucleoprotein B): enables, ISO; IEA
- Strap (serine/threonine kinase receptor associated protein): enables, IDA (part of alternative mRNA splicing, via spliceosome; part of protein-RNA complex assembly; part of cell differentiation; part of anatomical structure development; occurs in neuron) PMID:33230114

GO term: U2 snRNP binding
Binding to a U2 small nuclear ribonucleoprotein particle.
Identifier: GO:1990447
Parent terms: is a snRNP binding
